# Zfp275

Organism: Mus musculus
Source: miEAA, miRTarBase mature

microRNAs (4):
mmu-miR-301b-3p mmu-miR-15a-5p mmu-miR-9-5p mmu-miR-19b-3p
